mitophagy by internal vacuole formation
Mus musculus, Gene Ontology annotations

The process in which cells degrade mitochondria by inducing a vacuole-like structure which directly engulfs and degrades the unhealthy mitochondria by accumulating lysosomes.

Identifier: GO:0035695
Parent terms: is a autophagy of mitochondrion
Aspect: biological process
Evidence codes: IBA biological aspect of ancestor; IEA electronic annotation; ISO sequence orthology

Genes annotated directly (1):
- Spata18 (spermatogenesis associated 18): involved in, IBA; IEA; ISO
